Cytoplasmic aspartate aminotransferase (GOT1)
Therapeutic Target Database, literature-reported target

Gene: GOT1
Synonyms: Glutamate oxaloacetate transaminase-1; GOT1
Class: Transaminase
EC number: EC 2.6.1.1
Function: Biosynthesis of L-glutamate from L-aspartate or L- cysteine. Important regulator of levels of glutamate, the major excitatory neurotransmitter of the vertebrate central nervous system. Acts as a scavenger of glutamate in brain neuroprotection. The aspartate aminotransferase activity is involved in hepatic glucose synthesis during development and in adipocyte glyceroneogenesis. Using L-cysteine as substrate, regulates levels of mercaptopyruvate, an important source of hydrogen sulfide. Mercaptopyruvate is converted into H(2)S via the action of 3- mercaptopyruvate sulfurtransferase (3MST). Hydrogen sulfide is an important synaptic modulator and neuroprotectant in the brain.

Drugs by highest clinical status
Investigative: aminooxyacetic acid (inhibitor); Maleic Acid (inhibitor)
